Experiment (factor, PMID, method, cell type, species): SOX2 20726797 CHIPSEQ SW620 HUMAN
Species: Homo sapiens
Database: ChEA3, literature ChIP-seq library
Content: genes bound by the factor in one published ChIP-seq study

Putative targets (2315):
GOLGA7, MAOB, MLKL, TNFRSF10B, ADAM10, FCHO2, ZNF567, PPARA, MATCAP2, DMKN, TCEAL8, CD82, FERMT2, HLCS, CLMN, ABHD18, ERRFI1, LNX1, ANKRD10, NPW, UCA1, RNF43, TMED8, NKAIN1, LCOR,
AIG1, P4HA2, HOXA7, ESPL1, EEIG2, PIERCE2, TMX4, GALNT18, PLAUR, CXCL1, SACK1H, TRPM4, H2BC5, CBLC, FBXO3, ZNF124, ISL2, STMN1, BTNL9, MRPL13, ADSL, APOC1, SH3BP2, PITRM1, TTC8,
FRK, PDE4D, RRAGD, MSL3, FHL1, MIR31HG, ZNF529, SLC25A14, SF3B3, PTPRZ1, SMTN, DIAPH1, SGK2, GADD45B, SGPP2, DERL1, PSENEN, TRIM32, FXYD6, LUC7L, FGF18, KCTD1, BHLHE40, MAGED2, EEPD1,
SLC1A1, GAB2, NUP62, ELF3, VWA1, STK38L, FAR2, MTIF3, ALPK3, MYH14, LATS2, SERPINF1, GPC4, IFRD1, ANKIB1, IGSF3, SOCS6, RPS6KA2, HSD3B1, ACSL1, SLC40A1, CCDC82, OASL, MYL5, FAM149A,
SLC26A2, GAB1, SAT1, KIF21B, ANAPC10, SIPA1L2, PCSK9, HINT3, S100A3, SP110, GAPDHS, CHMP7, GOLT1A, SBSPON, LIMCH1, ITGAV, GAS6, NT5DC1, HAUS6, GDI1, SEC22C, TOGARAM1, PRR5L, PLCXD2, MSLN,
GAL, METAP1, ZNF280C, EDN1, NRIP1, PLXNB2, ASH2L, ACSL5, HNF1B, METRNL, CDC42EP2, TNFAIP8, ICE2, ARHGEF3, ERCC1, NID1, TOR4A, ITGA5, DSCC1, CYB5D2, CCNE1, DCBLD2, TPST2, CEP57, CALML4,
NDUFA8, THYN1, TMEM168, NINJ2, CSRP2, PTPRH, BRCC3, PVR, BAIAP2L1, CAB39L, GLUL, RAB11FIP4, CD14, WWC2, ACSF2, RSL1D1, SACK1A, CA2, CD55, TUBE1, CRYL1, APOL1, RMST, LPXN, PLXNA2,
PSMD11, PRKCA, DGKQ, PRELID2, PPM1A, HDLBP, FABP5, MUC20, LBH, NFIB, UGCG, FAM169A, SOX8, FMNL2, NBPF3, STEAP4, PROM2, NEDD1, SUPV3L1, SF3A3, FOXA2, BST2, MED29, IER5, PTHLH,
FOXA1, AGO4, STX5, LOXL3, ZNF19, ALDH3A2, TSPAN31, CHST11, TFAM, SLC7A2, CDKN2C, IER5L, PXK, COLGALT2, DIXDC1, RAB27B, PRSS1, NR2F2, PLSCR1, CLDN7, MAK16, NAPA, TRIB3, ETV5, ZNF573,
SGMS2, SH3TC2, ZNF185, UBE2L6, PDIA3, HOXA2, SLC35D3, TH, ZNF33B, ANKRD37, PSAT1, MOB3C, IGFBP2, CRABP2, MBIP, SEMA4G, CCNB1IP1, BAMBI, LZIC, HSPA2, DUSP14, UGT1A10, PTER, MBOAT7, SLC7A8,
RAD50, WASL, CMC1, FRMD4A, PAK6, USP12, KRT13, ZFP90, SH3YL1, DENND10, SLC25A4, MYO5B, OGT, CSNK2A2, PPID, FAM13C, ALDH3B1, CARMIL1, C2CD5, RFFL, PHGDH, PAPSS1, ALDH1A1, ETV6, HSPA1A,
ZNF134, SLC25A1, SYT1, ENC1, DDAH1, IFI35, RND3, GLG1, ALKBH8, MCFD2, TSEN34, CEP44, ACTN4, BOK, THBS1, CEP170, LRRC34, SCHIP1, CERS6, IL1RN, KLK10, FAM221A, FOLR1, EIF4E2, PTGR3,
GSDME, CGGBP1, NKX3-1, ATP2B4, MIB1, CHFR, CEMIP, AKT1S1, MYBBP1A, RPS23, TRAF5, PALS2, GPX2, TAB3, SIM2, ZBTB21, ELF2, ATP11C, USP25, BIN3, TMPRSS4, PDLIM4, JAG1, LAPTM4A, MPZL2,
TACSTD2, AXL, TBC1D30, MT1X, MYT1, IL6ST, ELAVL2, TMOD3, GCLM, LMO4, AADAC, SP5, PDF, CYP2J2, DNAJB9, MNS1, SNX5, SLC7A5, HTRA1, AKAP11, ASB4, SEMA4D, HERPUD2, PAN3, POLD4,
RNF141, USP13, ARAF, CRIM1, APOH, NRARP, PADI2, SLC2A3, PPARD, VAMP3, TBC1D17, TRAK2, RAD52, RAB9A, MROH1, PDCD4, HACE1, RAD54B, TMEM154, QPCT, TIMM44, PSPH, SSBP2, MORC4, INPP4B,
RHOU, GK, GPX3, FAM111A, ARID3A, RARRES1, PIAS3, AKAP13, UGT8, IRS1, FZD7, BHLHE41, TGFBR3, B4GALT1, CASP6, FRMD4B, EIF2S1, SERPINB8, ERF, WWP1, FAM89A, LARS2, FBXL16, LYAR, RFLNB,
HEG1, MRPL38, DTX4, MXRA7, EFNA4, PLXNA1, MUC13, B3GALNT1, ALDH5A1, PRMT5, ZNF551, CEACAM6, SYPL1, PHF10, GFUS, DGCR11, SMAD5, NFATC2IP, SIX1, MELTF, ADA, HS3ST1, RIPK3, MYORG, TFPI,
HIPK2, EPHB4, ASPHD1, H2AC18, KCNK1, DIP2C, MAP3K1, KISS1R, ARG2, CTSD, RBP1, SNAPC5, KLF12, NBPF4, RTN4R, ABLIM1, IQCE, SDCBP, FNDC3A, DPYSL3, PWWP2B, CCL14, BRPF3, CFLAR, TGFB2,
PHLDB2, TIAM1, CLASP2, CNPY2, GALNT6, RNASET2, FADS1, FBXO30, CTSL, CLDN4, CRNKL1, PPL, CHN2, ICMT, RASSF3, SEL1L3, SH3BGRL3, NETO2, MAL2, USP18, GULP1, SPAG16, EPN3, WDFY2, PDZK1IP1,
ICAM2, RIOK2, KIAA0586, FBXO17, LNX2, TM7SF3, NRN1, ATP1B1, SEMA3F, NOTUM, MLF1, FAM3D, VSIG2, TMUB2, CRYBB2, NAE1, MCPH1, ZNF395, DHRS2, ST3GAL5, ASPSCR1, TECPR1, CCDC66, PPIC, TBX3,
FJX1, TRAF4, DANCR, NMUR2, NAV1, ABCB1, WASHC2A, GGH, FAM234B, GAP43, GDE1, HOXA5, PSAP, LPCAT2, LIPG, NR5A2, CNOT7, MET, PMAIP1, METTL3, PLPBP, ZC3HAV1, IGF1R, GEMIN7, ITGB5,
TMEM65, LSP1, HAS2, CBX4, IL22RA1, GPX7, ILDR1, GNE, ADAM17, ETS2, ADCY7, CD99, HKDC1, GDAP1, MACROH2A2, ZXDB, KATNAL1, RTL10, PCM1, TMEM176A, PDGFC, ECI2, PPCS, EGLN2, KIAA1549,
CTTNBP2NL, ARSJ, EPPK1, CDKN2B, TMSB15B, GALNT3, CLIC3, RHBDL2, PMEPA1, TRBV19, DYNC1LI1, FAM24B, MRPL58, DNAJC6, WDFY3, RBKS, ZDBF2, PI4KA, LYN, DHRS11, ZNF512, EXOSC6, CSNK1D, NECTIN3, DDX17,
MTUS1, EREG, GRHL2, ATP2A2, CLMB, CDC42EP5, FAM43A, CAVIN3, ISL1, CNDP2, STYK1, IRX2, PDLIM5, CLIC4, TMEM47, TRIM34, SLC25A40, NAMPT, AURKB, CYP1B1, TRIM36, GSN, ZNF430, HOXB9, JUP,
RIPOR1, APOBEC3C, PRF1, SERPINI1, ESRP2, REN, PALD1, BSCL2, HMMR, EPDR1, TMC5, KLF2, FUT2, ANKRD22, DYRK2, ARMCX6, IFNGR1, DAB2IP, MAN2A2, BLCAP, MT1H, RRAS, KALRN, TMEM237, AMZ2,
TMEM141, NOB1, PVT1, NDUFA3, PANX1, PCSK6, GNS, PTGS1, SLC10A3, PDGFA, EPS8L2, TRPV2, CAP2, BRWD1, TMEM107, S100P, SOCS5, CDKL5, YTHDF3, TFF3, TNFRSF21, PDE4A, BTC, FGD5, RAD21,
KRT20, RNF114, MAGEA6, BEX3, VNN1, LEMD1, STAP2, MAGEA12, OSBPL5, MPHOSPH6, UBE2H, TM4SF4, KBTBD11, CHMP4B, STAT3, CHN1, TBC1D2, CTSS, ZNF654, TMPRSS3, LRP10, TXNDC16, RIGI, B9D1, CA13,
RAP1GAP, NTN4, FGFR2, EVL, AFAP1L2, GALNT4, AKR1B10, ATP6V1A, ATP6AP2, PLEKHG6, SQSTM1, CCDC69, TXNDC17, PIK3R1, CLOCK, PDP1, PTPRB, ZNF488, SIPA1L3, SETD7, E2F8, TPM2, KCTD12, PHLDA1, PGAP3,
PRSS8, DLGAP1-AS2, KLHL3, BEX2, KLHL15, HUS1, MED30, VWA5A, EIF4EBP1, CEP72, HLTF, TMEM51, TFDP1, MICAL2, MBOAT2, HSPA13, PRDM1, TRAPPC10, PRRG4, TCTA, TGDS, APOO, TARS1, TMEM54, ATL3,
RAB40B, PYCARD, SPON2, RIN3, LMCD1, ABLIM3, CDADC1, NSD3, DSC2, CREB3L1, LPAR5, ASB9, SLC16A4, PRCP, KARS1, TPRA1, DDIT3, RNF32, PYGL, MACROH2A1, ABCG1, LRG1, TAGLN2, ZNFX1, RGMA,
PHF6, RECQL, SEMA4B, MYCBP2, LARGE2, ARMCX3, FAHD2A, COQ10A, ERI1, PDK4, SAP30, LAT, RNF20, PPP2R2C, MLLT11, SMAD6, F13A1, CHORDC1, WASF3, GADD45A, ERMP1, TLR4, CELF1, SOBP, OPA1,
H2BC12L, ACSS1, CAVIN1, SHROOM2, CHURC1, PAQR3, FGFR1OP2, ADRA2A, PALM2AKAP2, ZNF587, PTPRF, RFWD3, TBC1D1, STARD10, NADK, HSPA1B, RPAP3, PPP1R3D, STON2, MICU1, HYCC1, CBR1, JCAD, KLHDC10, SH3KBP1,
PPM1N, BIVM, CNN3, NSDHL, TPP2, TSC22D2, GNB2, TIGD2, SMYD3, ZNF550, PKIG, ARHGAP35, GLCE, GBE1, SDCBP2, ARHGAP18, UPF3B, QKI, POLA1, CCDC88A, AJUBA, OPA3, GPR137B, ELL2, STX8,
PCCA, CACNA2D4, HBEGF, DLG4, NIP7, ZNF362, NANOS1, GLIS2, FAM110C, LETM2, INTS10, ELOVL5, ASPH, IRF9, ATMIN, VIL1, SCG2, LMO2, LIX1L, PROCR, PTK2, EIF2S3, POF1B, TNS4, AREG,
MBP, CDKAL1, CFH, KCNMB4, GALNS, MKX, ROBO1, MFAP2, CPVL, IFT56, BCR, STRADB, GRTP1, SATB1, ZNF22, MYH7B, DYRK4, TFB1M, PARP4, CARD6, TRAK1, ACOT9, PRSS3, CSPG5, TMEM163,
PTGS2, TSPAN12, PPP3CA, CTBS, PHYHIPL, PRKCE, PRKAR1B, GSAP, AGO2, HNMT, CPEB2, COL6A1, OAT, CNOT12, SAMD9, SLC28A3, HOXC10, RPUSD4, EHD2, RAPGEF5, DNAJC12, WASF1, PHACTR3, KBTBD7, BOD1L1,
GNG4, KLK6, TCFL5, PLEKHA6, COL9A3, MGLL, F2R, UBL3, ACSM3, PTK6, DLX1, MAPKAPK3, PLIN2, COL16A1, APEX2, ESAM, PLOD2, NMI, PLPP3, USP54, SESN3, SERPINE1, WDR4, TATDN1, BTG2,
RAB30, ATF4, R3HCC1, SLC44A1, FKBP7, TYW2, ASL, NEMF, TMED5, CABLES1, WDR72, SPAG7, ZNF273, MT1F, RWDD1, STMN3, ITPRIP, PARD3, IFI44, GAREM1, NIPSNAP2, PELO, ANKH, ATP6V1B2, ARSL,
DPYD, ITM2C, TRIB1, UBE2E2, ACACA, TBXT, MEX3C, IRF7, GRPEL2, DENND2D, SNAI2, DNASE2, ST3GAL4, PPIL4, COL17A1, RGL2, RABGAP1L, TRAPPC6A, CNIH3, BCAS1, SNAPC1, MSRB3, LRRC57, TIMM22, APOBEC3B,
CLDN1, IRAK1, GATA3, CFTR, H2BC6, RABEP1, TMEM139, RASSF5, RALGPS2, MEIS2, MGST2, ABCG2, VIM, PRIMPOL, ARHGAP23, FN1, KLHL42, HSD17B2, OXCT1, CHST15, SPDEF, ZNF207, EPHA1, TBC1D3, WIPF2,
MCC, SMAD7, WIPF1, TRIP6, PARP12, MTMR10, FOXN3, TEAD2, TRIM16, BATF, DHRS12, LCN2, ZNF292, SPRR3, TET1, CTSZ, UROD, BAG4, CETN2, IVNS1ABP, BLTP1, UPK3B, KRAS, TGM2, NAA10,
PKIA, ZNF530, KRT6A, CLDN3, NT5E, EPHX4, PLEKHG1, SMN1, HDAC4, HEY1, SLC35G2, ERBB2, CLDN11, G2E3, PITPNC1, TEAD3, IFI27, ASAH1, NUP58, STAT6, TRPV6, SLC52A2, WHAMM, PLAU, MAP2K6,
HOXA13, CITED1, GCNT3, NNT, CFAP184, CHST5, QDPR, PDE4DIP, PPFIBP2, NHERF1, ZNF655, SCN5A, ATF5, NAP1L5, SMAD3, RNF157, ZNF618, IL23A, PRKD2, CD163L1, BMP2K, GZMB, MVP, SLC45A4, PSMB9,
TCEAL1, SRR, XRN2, DNASE1L1, PELI1, ZNF302, ZFP1, BRI3, GPR87, PREX1, MAOA, SDR16C5, ZNF565, TMEM125, HCCS, UPP1, TACC1, ASH1L, DAB2, IL1R2, SLC38A2, RDH13, POGLUT3, PELP1, CAPRIN2,
ATP2A3, SCML1, TBC1D5, TET2, RLN2, CDYL, GDA, TMEFF1, ZNF91, KDM5B, DAPP1, AMT, SLC18A2, STC2, NDEL1, ZNF182, PCMT1, MFNG, SPNS3, EDC4, CGNL1, CRIPAK, GNG12, MIR21, RASA1,
SAT2, MMEL1, CARS1, CDC42BPA, ELOVL7, GPRASP2, STS, GABBR1, AGPAT5, SEC24B, CBX6, RAD51C, PLAC8, WDR59, COBL, CHRAC1, FGF3, DBNDD2, IFNLR1, HOXB3, PIGV, RASEF, UGT1A8, UBL4A, H3C10,
EIF3H, MRI1, IQGAP2, NFIA, MTSS1, RPAIN, CBFB, FBXO31, SLC66A2, GNPDA2, ATL1, ELMO3, CCDC51, PIK3CD, FKBP14, DTX3L, MFSD8, G0S2, GPR160, BGN, SETDB2, FOXC1, CASP4, PLA2G4A, CD59,
SNX9, CDC23, OSTC, HNF4G, NME4, SLC11A2, RAB2A, ZNRF1, DDIT4, FGFR3, MARVELD1, CHD2, SCARB2, KRTAP2-1, KRTCAP3, DDX19B, LGALS1, PLS3, TRPM2, IRF6, TRBV21-1, MBNL2, TAF9B, TC2N, SIGIRR,
TBC1D9, NEK2, CNKSR3, LRATD2, JPH1, RPUSD3, OTULINL, KLRC4, GNB5, SH3BP5, UPF2, CLIP1, DOCK4, CLIP4, SOCS2, TIMP2, TRNT1, CDS1, PRPF8, SLC25A53, HOXA11-AS, CFAP263, TSPAN14, CALHM3, GALNT5,
SEC22A, LOXL2, TNIK, CLEC2D, KRT40, CEP120, CRIP2, HBP1, ZCCHC2, ZNF26, PARD6B, PHLPP2, ATF3, ANXA13, LYZ, ARID5B, SPPL2A, HACD2, XIST, TSR1, RHBDF1, SACS, BCL6, TERF2, KIF15,
NIPAL3, YPEL2, IL27RA, WNT11, SFXN3, CUL4A, UGT1A6, SS18L1, CCDC77, SLC16A9, EPB41L1, INPP5F, ALDH1A3, FUCA1, VEGFA, ARHGAP32, DEGS2, IQGAP1, PTPRN2, SOSTDC1, ARHGAP42, MED31, CSGALNACT2, CHMP2A, ZNF572,
CAMK2N1, STEAP2, CALD1, ZC3H12A, DCTN6, KIAA1586, LONRF1, METTL16, GDPD1, JDP2, TLCD1, MYB, TTK, MT1G, NPHP3, LGR4, PABIR2, NEDD9, MSX1, TMEM165, AQP5, CTSV, PHF13, SLC16A5, TP53TG1,
SNCG, PCK2, FOXD1, PSTPIP2, EMP3, ALAD, PLCL2, TANK, TTC9, GJB2, ST6GAL1, MAP1B, FZD3, LITAF, DBN1, RPL37, VAMP1, PLCG1, ATM, PYGB, PREPL, KDM7A, STXBP6, MLLT3, PAQR5,
ASAP1, PLAGL1, TEAD4, F5, MTG2, HNRNPA1, SULF2, AP1M2, MID1, HSPA5, SESN2, SLC6A8, H2AJ, SLC38A5, EPB41L2, SERTAD3, ZFP36, TPPP3, SELENOW, NPNT, CALB1, PBX3, SCRN2, POLR1D, SLC43A1,
HSPA12A, FARP2, AADAT, XCL1, KDELR2, ADAP1, VRK3, CXCL3, TPPP, AKAP12, MALL, EPHB2, TM6SF1, FAS, CEACAM1, FAM13A, SMARCA1, ZNF776, MICB, RGL1, TPD52L1, VPS13A, ZNF792, PIGA, FNDC3B,
ITPR2, TCEA2, MYO19, MYO6, PIR, NUDT4, SMARCA2, KLHL35, TCN1, AAK1, SERPINB3, SLC66A3, RAB25, WDR35, PARG, LRP4, GALNT14, PBK, P2RX5, ACADSB, TRPS1, NUDT13, FBXL2, CACHD1, KAT6A,
CTSH, LAMA3, KLK11, TANGO6, SERINC2, ZNF232, GBP2, IFIT2, SPRR1A, MRPL52, CCDC25, BMP5, H2BC7, UBR4, L1CAM, PARVB, RASSF6, ADGRL1, VLDLR, MSI2, PRKCH, DDX28, FAM91A1, CPPED1, RHEB,
DCP2, CBX2, NPDC1, LARP6, SLC12A2, TCF3, HTATIP2, BAIAP2L2, ADAMTS18, PON3, XCL2, APOC2, HLA-DQB1, METAP2, FIBCD1, LEPR, CYTH3, ELAPOR2, B4GALT6, SLC17A5, CTSB, CRACR2B, CCAR2, GRHL1, GNAS,
DNTTIP1, ARAP2, HDDC2, MND1, ABHD10, OVOL1, ELOVL1, SERGEF, CHST4, TPCN2, AKR1B1, PCMTD2, RHEBL1, FOXF2, TFF1, CAPG, CMAS, EPHA4, DVL2, PADI1, GJC1, STARD13, KRT17, PLAAT3, ZP3,
SOX2, ZNF586, MYO1B, LRP8, TMEM45A, SMPD3, FLRT3, ZNF211, STEAP1, BMPR2, SLC22A15, C1QBP, AGRN, DLGAP1, PFKFB4, DGAT1, HES6, HDAC9, FAM161A, ITPKA, UBR1, LEF1, MTHFD1L, RPGR, H2AC6,
TGOLN2, SLC27A5, ITGA3, AP1S2, FUT8, HOMER3, SHANK2, PHC3, PGBD1, RAB15, POPDC3, PAX6, ARHGEF4, SPRY2, PCYT1B, FMR1, MNAT1, HLA-E, IL15RA, ELL3, NDFIP1, PRKACB, SELENOT, PXYLP1, SLC39A14,
DNAJC5, GALNT12, FNTA, HNRNPH3, KYAT1, ZNF697, ARHGEF26, CIBAR1, SGK1, ARHGEF10, LIMS2, SIAE, RBP4, NEK1, RFC4, H2BC9, RUNX2, ACAT1, HCG11, ARL14, ZC4H2, CXCL6, FAIM, SLC23A3, GUF1,
NNMT, CPNE8, HPF1, UTP4, GLS2, TCP1, ANKRD50, CCSER2, UST, PEX11B, BTG3, SCRN3, MOSPD1, TMED3, ETV1, DEFB1, SRI, LXN, THSD4, SORBS1, PKP4, RXRA, SEC24D, ADAT1, LAPTM5,
ARHGEF28, SERAC1, ATP2C2, ARAP3, LAMTOR3, RBM20, AFF1, TTC17, ANO1, PDK3, IL17D, DHRS3, CUEDC1, AGTPBP1, MME, LETMD1, MYO1C, REC114, TUBB2B, IGF2BP1, NHSL1, VRK2, LGALS4, TEF, SLC2A4RG,
CC2D2A, FNIP1, DOCK11, GPT2, HADH, PTGR1, KITLG, MYADM, PFN2, GTF2I, WRN, PIK3AP1, WWOX, IKBIP, OTUD1, EXT1, SGSM3, AHNAK, ERICH1, CD109, B3GLCT, ERLIN2, SLC49A4, HMGN5, PEG10,
ASF1A, KCMF1, ENAH, CEBPD, LIMA1, DDX19A, ZNF264, KLHL5, GIPC2, KCTD6, KRT81, TFPT, NEBL, IRF1, IRAK1BP1, SLC7A7, KCNE3, PACSIN3, ARFGEF1, ZNF174, SORBS2, NAV2, KRT7, LRRC1, TMC4,
EPS8L1, OAS1, CLEC3A, HSF2, MMP7, DEPDC1B, ASNS, CDC14B, ARL6IP5, SYBU, FZD6, COMT, NGFR, EFR3A, DAPK1, PURB, ITPR3, HAS3, BRD7, SCO1, CFB, DENND10P1, SDR42E1, CDR2, SERPINB5,
LRRFIP1, NAPRT, GLRX, NES, PLLP, TRIM29, SCNN1A, IGFLR1, PROM1, NFATC3, RARA, FARP1, LGALS8, MYO10, CLDN2, BCAR3, CHAC1, HPGD, SARAF, ANXA9, TMT1A, PRPS2, FBLN1, NME3, WDHD1,
TSPAN1, FDFT1, NPEPPS, CYBRD1, SPAG4, EME2, MLLT6, PEX11A, WRAP53, RNMT, C5orf34, AP1S3, ST14, TFCP2L1, PDK1, TERF2IP, RAB7B, MTARC1, NUP88, AQP3, KRABD4, GJB3, UACA, SPTLC2, ZNF589,
TBC1D16, MMD, PRTFDC1, NIPAL2, ACOT2, TNKS, TMEM62, LMNA, UXS1, ZBTB10, CYB5B, CST7, SEMA4F, NEK6, SERTAD2, TNFRSF1B, MCTP1, ARSD, ERC1, ZNF367, CDC42SE2, TSPAN8, MYH10, ASS1, RNF183,
ATP10B, ZHX1, ABCC3, BSPRY, NMB, ETNK1, ADAT2, S100A14, ATAD2, ANXA4, WASHC5, GTF2H2, HSPD1, RSPH1, LCK, NUP93, PDP2, CCDC92, CAMK1, GALE, CXCL16, CCRL2, IFITM1, ACOXL, USP31,
ANXA5, SEMA3C, TUSC1, PUDP, NME7, FAM3C, SFTA2, TCEAL4, TMEM45B, PLAAT4, NAT1, LY75, ARL5B, FYN, HP, TSHZ1, BLMH, CDCA2, DIPK1A, ZFP30, TRIM4, RPL23, PLEKHO1, NEIL2, P2RY2,
RBM47, PLK2, AP3M2, LYSMD2, TRIB2, PIP5K1B, MYLK, SPRR1B, TMBIM1, ZNF711, DLGAP5, SPATA7, MCM8, DPP4, AK5, ZBED2, BIRC5, SLC39A6, HHEX, RUNX1, CAPN12, F11R, CD36, LHFPL6, LGR6,
ZNF559, ETS1, FKBP11, PHF20L1, DEPDC7, C4BPB, ZNF552, COBLL1, MRM3, ZNF274, SRC, G6PD, FANK1, LTV1, PDXK, IFIT1, NAA15, AHR, KRR1, TIMP4, NMNAT3, DUSP5, VSIG1, S100A2, STK17B,
SEC16B, SKIL, CDC42EP4, SARS1, TOX3, DST, SLC67A1, CYP3A7, OAS3, ZFP36L2, IP6K2, ABCC5, INHBB, LINC01106, MYLIP, SLC30A7, NRGN, RANBP10, THSD1, BLVRB, CORO2A, MAML3, ASCL2, TPRG1L, SIVA1,
CRYBG1, FHOD3, HACD1, CDKN1C, DUSP4, MGAT4B, PITX2, MON1B, DSP, TMEM87A, CALB2, FGFR1, ID2, TPST1, CARHSP1, WWC1, FEZ2, JUN, SPINT2, TNFRSF19, PI3, HOXC13, BTG1, TNFSF10, MAP4K4,
ISG15, ATP9A, TAGLN, USP11, CD44, OGG1, ANTXR1, OBSL1, SCD5, IFT70B, BMAL2, FRY, GRN, DCUN1D4, CRIP1, FSCN1, WT1, RAP2A, CSTB, MT2A, ACAD11, SH2B3, ZNRF2, PTPN13, GOPC,
KIF14, TXNL4B, ASAP2, FGFBP1, SSH3, ERAP2, MAP3K8, GPRC5A, TLE1, RBMX2, NBR2, DPP7, SHFL, RNASE4, IGDCC4, SHMT2, CLN6, XK, LOXL4, RTN3, OPN3, TMF1, SNX25, EPM2AIP1, TTC33,
PAPSS2, CKB, AGR2, AQR, MTCL1, MLPH, KCNQ1, TAPBP, UVSSA, SPA17, SYTL2, FER1L4, NHS, DENND5A, PNPLA3, RNASEL, EVA1A, CTPS2, GDF11, CYRIB, FOXL2, ALKBH6, SMURF1, CAV1, SDC1,
RUNX3, PCGF6, SEC14L4, ADGRF1, RNF139, PLXNA3, POGLUT2, ARHGDIB, TRAM2, ADGRG6, VIPR1, NRBP2, PWWP3B, VDAC3, SQLE, MGMT, N4BP2L2, NUCB2, CCDC9B, RALB, CYB5A, GNA14, PRR15L, CGN, USF3,
EGR3, ZNF331, KCTD15, MOB3B, WFDC2, NPTN, NRP2, PDIA6, BEX5, NSUN4, ELK3, MYOM3, TFEB, GABRP, SEMA3A, NRIP3, PARP14, NR3C1, TGFB1I1, GATA2, HSD11B2, TANC2, TM7SF2, MKRN2, DUSP23,
DNAJB14, TNFRSF12A, BRF2, SLC44A2, TSPAN3, MTFR2, RAB11A, RHOQ, HEPH, ROR1, ABHD12, IFT38, SNHG7, POLR1E, LACTB2, LY6E, SOAT1, ATF7IP, NECTIN2, CAVIN2, RASA4, GABPB1-IT1, GLS, RABAC1, MED23,
TJP3, KRT86, RANGRF, ATP2B1, DGKH, TSPAN6, SLC43A3, SCEL, EGFR, BORCS5, PARP2, LARGE1, EMILIN2, PDCD6, ZBTB7C, DHRS9, LHX6, FOXO1, HMGA2, ZNF548, CCDC34, TMEM176B, ADARB1, CCNYL1, AMZ2P1,
TREX1, MYL6B, ATF7IP2, SPINT1, CYP3A5, RGS2, RRP1B, TTL, PRSS23, TLE4, FAM50A, PEAK1, HSPA4L, PPP1R2, FAM3A, FAM3B, SMARCE1, SHH, DDX60L, FAM27C, SIPA1L1, ANTXR2, PODXL, ACVR1, ISOC2,
PLPP1, ATP6AP1, GYS1, SMOC2, GNG2, TUBB6, FBXO32, SYNE2, CFDP1, MECOM, EML4, RNF170, EHF, PRDX4, ELP3, GABARAPL1, RNF135, COL4A2, CLIC5, SHPRH, CCL20, DENND1B, TMCC1, SLFN5, C4orf46,
SERF1A, BSG, IL17RD, TNFAIP2, RAB31, PGRMC2, MIGA1, CLTA, MYEOV, MYO18A, TESC, MMRN2, TMCO4, DNAJA4, VSNL1, NKAP, RAB11FIP1, DYRK3, PRIM1, IFI6, SLITRK6, SULT2B1, BMP4, GNA15, GPR37,
PHF14, NFKBIZ, PHACTR2, DNM1, LEPROTL1, ARHGAP27, HSD17B1, SERINC5, ITGB8, CA5BP1, GBP3, TBC1D4, RAPGEF4, GOLGA8A, MYO5A, SPINK5, FBP1, OSBPL1A, PRMT7, BCAP31, SEMA4C, GFRA3, UTRN, H2BC12, TUBA1A,
PIGK, RAB3IP, METTL17, PAPOLA, ARNT2, BNIP3L, UCP2, VANGL1, IDS, EN2, CDH13, ZNF420, AGR3, DENND5B, UBE2D3, SLC41A2, XPR1, PPARG, RAB3D, NHSL3, NOXO1, NFIL3, NKD1, ZC3H8, SSPN,
SERPINA1, TTC7B, GXYLT1, PORCN, CST6, APOL6, BMP7, APCDD1, CENPF, PRDM11, SLC16A10, CHST13, ZDHHC2, EPHB6, NR0B2, AFAP1-AS1, BMP2, AP2B1, VASP, SBK1, H2BC21, GALNT10, FNIP2, FANCD2, NR1H3,
SERTAD1, DNAJC18, SLC7A6OS, MYEF2, ZNF239, CUX1, GEMIN2, POLB, TMBIM4, LSR, REG4, USP47, DCP1B, CD24, MANEA, RIMBP2, ANXA10, SNX10, SLC7A1, STK39, SNX1, CDC50B, FAM120B, CAMK2D, NAA30,
PARP9, F8A1, GAS2L1, SPINK1, LCP1, CCNE2, TSNARE1, PROX1, WNT3, PPA2, INHBE, FZD10, PFAS, TMEM92, COL8A1, SLC16A6, TRIM31, FRMD6, TJP2, SGCE, CRMP1, TRAPPC2, OR1K1, CASP7, CA12,
SLC44A4, QPRT, ALOX5, FKBP1B, AARS1, GATA6, MICALL2, SACK1B, PALLD, PDS5B, CDON, PROS1, EPAS1, ST3GAL1, CYB5D1, WNT10A, PTPRO, GRB14, C1orf216, IL15, MAGEA3, MX1, MID1IP1, DGCR2, BIK,
PDLIM1, ZNF468, WWTR1, TJP1, CSNK1E, TNS3, RPL5, RGS3, SMPDL3B, CLCC1, ENO3, ADGRE2, SLC37A1, MANSC1, IL20RA
